Organism: Homo sapiens
Source: Harmonizome dataset CTD Gene-Disease Associations
Set type: disease
Association: gene-disease associations by manual literature curation
Measurement: association by literature curation

Genes (18):
ENUR1, HTR2C, CYP2D6, HTR2A, SLC6A4, BDNF, GDPD3, CASP3, HTR1A, CYP3A4, CYP2C19, KCNH2, ARC, INHBE, CREB1, SLC2A3, TAGLN, CASP7

Gene set: Nocturnal Enuresis
Enuresis occurring during sleeping hours. (Human Phenotype Ontology, HP_0010677)
Link: http://ctdbase.org/detail.go?type=disease&acc=MESH:D053206
